# IPAF inflammasome complex

Organism: Rattus norvegicus
Source: Gene Ontology annotations
Aspect: cellular component
Evidence codes: IBA biological aspect of ancestor; IEA electronic annotation; ISO sequence orthology; ISS sequence or structural similarity

An inflammasome complex that consists of three components, IPAF, NAIP and caspase-1, and includes among its functions the sensing of flagellin derived from Legionella pneumophila, Salmonella typhimurium, Pseudomonas aeruginosa and Shigella flexneri.

Genes annotated directly (4):
- Casp1 (caspase 1): part of, ISS; IBA; ISO
- Naip5 (NLR family, apoptosis inhibitory protein 5): part of, IBA
- Naip6 (NLR family, apoptosis inhibitory protein 6): part of, IBA; ISO
- Nlrc4 (NLR family, CARD domain containing 4): part of, ISS; IEA; ISO

Identifier: GO:0072557
Parent terms: is a canonical inflammasome complex
